Organism: Mus musculus
Source: Alliance of Genome Resources disease annotations
Evidence codes: IEA electronic annotation

Associated genes (1):
- Nup85 (nucleoporin 85): implicated via orthology, IEA based on NUP85 (Hsa)

Disease: nephrotic syndrome type 17
A familial nephrotic syndrome that has material basis in by homozygous or compound heterozygous mutation in the NUP85 gene on chromosome 17q25.
Identifier: DOID:0080392
Synonyms: NPHS17; NUP85-RELATED CONDITION
Parent terms: is a autosomal recessive disease; is a familial nephrotic syndrome
